Organism: Mus musculus (genes given as human orthologs)
Source: Harmonizome dataset MPO Gene-Phenotype Associations
Set type: phenotype
Association: gene-phenotype associations from phenotyping studies of knockout mice
Measurement: association by various assays depending on phenotype

Genes (518):
A2M, ABCA1, ABCA12, ABCB1, ABCB4, ABCC2, ABCC3, ABCG1, ABCG5, ABHD12, ABHD5, ACADL, ACADVL, ACE, ACHE, ACOT13, ACSS1, ACTN3, ADA, ADAM8, ADCY1, ADCY5, ADCY8, ADH1C, ADH5,
ADH7, ADIPOR1, ADK, ADORA1, ADORA3, ADRB2, AGTR1, AGTR2, AHR, AIFM1, AK1, AKR1A1, AKT1, ALDH1A2, ALDH2, ALDH5A1, ALKBH2, AMPD3, ANGPTL3, ANGPTL4, APEX1, APLF, APLN, APLNR, APOA1,
APOE, APOF, APTX, ARHGAP1, ARRDC3, AS3MT, ASL, ASS1, ATAD5, ATM, ATMIN, ATOX1, ATP1A3, ATP7A, ATR, B4GALT1, BAZ1B, BCL3, BEX1, BID, BLOC1S1, BMAL1, BRCA1, BRCA2, BRD2,
BTBD9, BUB1B, C1QBP, CACNA1A, CACNA1C, CACNA1S, CACNA2D2, CAMKK2, CAT, CAV1, CAV2, CAVIN1, CBL, CCNG1, CCS, CD36, CD38, CD8B, CDC14B, CDC25A, CDKN1A, CDKN1B, CHD2, CHEK2, CHM,
CISD2, CLCN5, CLEC4M, CLOCK, COL13A1, COL3A1, COMT, COPS5, COPS6, CPA3, CPAP, CRIM1, CSPG4, CTC1, CTSA, CTSC, CUL4A, CUL7, CYLD, CYP11B1, CYP1A1, CYP1A2, CYP2A13, CYP2E1, CYP4F12,
DDAH1, DES, DGKD, DHCR7, DHRS3, DICER1, DIO1, DKC1, DLL1, DMD, DNM1L, DRD1, DRD3, DSEL, ENPP1, EPHA1, EPHX2, ERC1, ERCC1, ERCC2, ERCC8, ERN1, ESR1, ESR2, ETHE1,
EWSR1, EXO1, EXOC6, FABP7, FAS, FBXO11, FEN1, FGF10, FGL1, FKTN, FOXA2, FOXQ1, FSHR, FTO, FUS, GABPA, GABRA6, GABRG2, GAD1, GADD45A, GALC, GAPDH, GBA1, GBA2, GCK,
GCKR, GDE1, GDF15, GDF3, GFRA2, GGN, GHRHR, GHRL, GHSR, GLRX2, GNAI2, GNAS, GNPTAB, GNPTG, GPC3, GPD1, GPER1, GPI, GPX1, GPX3, GPX4, GRIN2D, GRPR, GSTA4, GSTM5,
GSTT1, GZMB, H2AX, H6PD, HBA1, HCK, HDAC2, HIF1A, HIF1AN, HINT1, HLA-DQB1, HLA-E, HMGN1, HORMAD1, HP, HRH1, HSD11B1, HSPA1B, HTR2C, HTR6, IDUA, IFNAR1, IGF1, IGFBP3, IL10,
IL1R1, IL20RB, IL23R, IL4, IL6, IL9, ING1, IP6K2, IRF1, ITGB6, ITPRID2, JAK1, JAK2, JAM2, JSRP1, KAT6A, KCNA3, KCNJ11, KCNJ8, KCP, KISS1R, KIT, KITLG, KLF15, KMO,
KMT2E, LARGE1, LASP1, LDHA, LEPR, LIG1, LIG4, LIPE, LMF1, LMNA, LOX, LPIN1, LRAT, LRP2, LRRK2, LRRTM1, M1AP, M6PR, MAD2L2, MAP3K12, MAP4K5, MAPK8, MAPK9, MARK2, MARK3,
MB, MCHR1, MCM8, MCM9, MCPH1, MCU, MDC1, MDH1, MDM2, MDM4, ME1, MED1, MEIOB, MGAM, MINDY1, MIR144, MIR451A, MMP9, MOCS1, MPO, MRE11, MSH2, MSH3, MTERF2, MTHFD1,
MTHFS, MTMR14, MUS81, MYBL1, MYH6, MYLK3, MYOZ1, NAT1, NAT2, NBN, NCEH1, NCF1, NCOA1, NCOA3, NCOR1, NCOR2, NDUFS4, NEIL3, NEU1, NF1, NHEJ1, NLN, NMUR1, NMUR2, NOS2,
NOS3, NPC1, NPPA, NQO1, NQO2, NR1H2, NR1H3, NR1I3, NR3C1, NR3C2, NT5E, NTHL1, OGG1, OMA1, OMP, OTC, P2RY13, P2RY2, PACS2, PAH, PANK1, PARG, PARP1, PARP2, PASK,
PAXIP1, PBX1, PCSK1, PDC, PDE10A, PDE8A, PDYN, PER1, PER2, PEX7, PFKM, PGR, PIKFYVE, PISD, PKLR, PLA2G4A, PLD2, PLIN2, PMAIP1, PMS2, PNP, PNPLA2, PNPLA8, POLB, POLDIP2,
POLK, POLL, POMC, POMGNT1, PON1, PON2, POR, PPARGC1B, PPME1, PPP1R3A, PPP1R3C, PRCP, PRDM9, PRKAB2, PRKCA, PRKDC, PROP1, PROS1, PRPSAP2, PRSS50, PSAP, PTCH1, PTGER1, PTGER2, PTGER3,
PTGS1, PTGS2, PTPN1, PURA, PXMP2, PYY, RAD21L1, RAMP2, RARG, RASSF1, RB1, RBP1, RDH10, REG1B, REL, RET, RGN, RHBDF2, RIF1, RNF8, RNLS, RPE65, RPL27A, RTEL1, RXRB,
S100A10, SCGB1A1, SCO2, SCT, SCTR, SELENON, SERPINB9, SERPINE1, SFRP2, SIRT1, SLC12A1, SLC13A1, SLC13A5, SLC16A2, SLC18A2, SLC18A3, SLC22A1, SLC25A19, SLC25A25, SLC25A4, SLC35C1, SLC47A1, SLC5A2, SLC6A6, SLCO1B3,
SLX1A, SLX4, SMTNL1, SMUG1, SNAI2, SNIP1, SOD2, SPATA22, SPO11, SPTLC2, SRSF4, STEAP4, STIP1, STRA6, SURF1, SYCE1, SYNE1, TALDO1, TBC1D1, TBC1D4, TCF7L2, TDG, TDP1, TDRKH, TERC,
TET1, TEX15, TGFB1, TGIF1, THBD, THRA, THRB, TIMP2, TMBIM1, TNFAIP1, TNFRSF19, TNFRSF1A, TNFRSF21, TP53, TP53BP1, TPI1, TPMT, TPO, TRIP13, TTN, TTR, TYMP, UBE2B, UIMC1, UMOD,
UNG, UPP1, UQCRFS1, UROS, USP1, UTS2, VAMP8, VAV2, VAV3, VDR, VGF, VPS54, XIRP2, XPA, XRCC4, XRCC5, YWHAQ, ZC3HC1

Gene set: abnormal metabolism
any anomaly in the processes that cause many of the chemical changes in living organisms, including anabolism and catabolism; metabolic processes typically transform small molecules, but also include macromolecular processes such as DNA repair and replication, and protein synthesis and degradation (Mammalian Phenotype Ontology, MP_0005266)
Link: http://www.informatics.jax.org/searches/Phat.cgi?id=MP:0005266
